ZNF781
Homo sapiens, miEAA, miRTarBase mature

microRNAs (27):
- hsa-miR-181c-5p
- hsa-miR-4774-5p
- hsa-miR-6867-3p
- hsa-miR-377-3p
- hsa-miR-5087
- hsa-miR-1229-3p
- hsa-miR-181a-5p
- hsa-miR-4262
- hsa-miR-296-3p
- hsa-miR-6862-3p
- hsa-miR-4286
- hsa-miR-629-3p
- hsa-miR-181d-5p
- hsa-miR-4713-5p
- hsa-miR-6511b-3p
- hsa-miR-376b-3p
- hsa-miR-376a-3p
- hsa-miR-216b-3p
- hsa-miR-8065
- hsa-miR-6844
- hsa-miR-181b-5p
- hsa-miR-6879-3p
- hsa-miR-6757-3p
- hsa-miR-6784-3p
- hsa-miR-6511a-3p
- hsa-miR-1226-3p
- hsa-miR-4733-3p
